Disease: autosomal recessive nonsyndromic deafness 57
Species: Danio rerio
Database: Alliance of Genome Resources disease annotations
Description: An autosomal recessive nonsyndromic deafness characterized by symmetric bilateral moderate to severe hearing loss that has material basis in homozygous or compound heterozygous mutation in the PDZD7 gene on chromosome 10q24.31.
Identifier: DOID:0111635
Synonyms: autosomal recessive deafness-57; DFNB57; HEARING LOSS, AUTOSOMAL RECESSIVE 57
Parent terms: is a autosomal recessive nonsyndromic deafness
Evidence codes: IEA electronic annotation

Associated genes (2):
- pdzd7a (PDZ domain containing 7a): implicated via orthology, IEA based on PDZD7 (Hsa)
- pdzd7b (PDZ domain containing 7b): implicated via orthology, IEA based on PDZD7 (Hsa)
